# Metabolite levels (Pyroglutamine)

Organism: Homo sapiens
Source: Harmonizome dataset GWAS Catalog SNP-Phenotype Associations
Set type: phenotype
Association: gene-phenotype associations by manual GWAS curation
Measurement: genetic association by data aggregation from genome-wide association and other genetic association studies

Genes (12):
CTNNA3 TPD52 BNC2 ICA1 MYO5A NALF1 PRTFDC1 ANKRD6 DAP CDK5RAP3 SORCS1 RELN

Link: https://www.ebi.ac.uk/gwas/search?query=Metabolite levels (Pyroglutamine)
